avian paramyxovirus 1: curated Gene Ontology annotations
Source: UniProt-GOA
Evidence codes: IDA direct assay

negative stranded viral RNA transcription (biological process, GO:0039697)
- N (Nucleoprotein): involved in, IDA PMID:6683907

host cell nucleolus (cellular component, GO:0044196)
- M (Matrix protein): part of, IDA PMID:23994149
